Organism: Homo sapiens
Source: PathWhiz, Enrichment Map gene sets

Genes (4):
- GNAQ (G protein subunit alpha q)
- ITPR1 (inositol 1,4,5-trisphosphate receptor type 1)
- PLCB1 (phospholipase C beta 1)
- PRKCA (protein kinase C alpha)

Pathway: Activation of PKC Through G Protein-Coupled Receptor
Identifier: PW000726
